# Tbx1 (T-box 1)

Organism: Mus musculus
Source: DoRothEA, low-confidence levels D and E
Confidence scale: A (highest, curated) to E (lowest, predicted from motifs or co-expression)

Confidence E, positive mode of regulation (593):
Zg16, Tmem240, Zscan10, Entrep2, Spata21, 1700003E16Rik, Taok2, R3hdm4, Smim24, Afap1l1, Or10h1b, Tmtc1, Hp1bp3, Cyp8b1, Gad1, Myocd, Nfatc4, Tnfrsf19, Wdtc1, Tff3, Serpinb6a, Dapk3, Cars1, Kank1, Glis2,
Vgll4, Radil, Rangrf, Gjc2, Apbb1, Fbxo42, Sat2, Igfn1, Ripor2, Trim34a, Tnfrsf9, Ptgis, Cimap1d, Thop1, Dhrs7b, Ccdc73, Chst8, Depdc5, Tnxb, Sall2, Ift140, Asxl2, Bcl2l13, Or7e174, Or2c1,
Sh3bp5, Tiam1, Vars2, Abhd3, Ccdc27, Tent5b, Ly6g6c, Tmem184a, Comt, Speg, Camsap3, Trim34b, Obscn, Brsk1, Cdc42ep5, Aebp1, Vamp1, Thtpa, Cracr2b, Eipr1, Lmf2, Osbpl10, Pof1b, Cep20, Ackr5,
Serpinb6d, C1ql3, Rasl12, Wdr37, Syt7, Cib3, Epn2, Mtpap, Aadacl3, Flt4, Cacna1a, Casq2, Ears2, Ldb2, Nav2, Neurl4, Poln, Eva1b, Evi2a, Lypd6, Gstt2, Clec4a1, Cela3b, Rtbdn, Tm4sf5,
Ntn1, Kif13b, Taf4b, Egfl7, Tcn2, Chchd10, Adgrg3, Cntnap3, Cidec, Dgcr2, Tusc3, Hadha, Lzts1, Or7e175, Chst12, Lmnb2, Nxph3, Foxc2, Mylk2, Sgca, Tmc2, Syt9, Slc17a2, Flt1, Rpl32,
Cand2, Upb1, Whr1, Xkr8, Bcr, Arhgap45, Kdm4c, Slc26a10, Kctd13, Sema3a, Dnmt3c, Cnot10, Wdr35, Mrtfb, Or7e176, Srebf1, Mansc4, Wrn, Serp2, Vsig2, Glod4, Fabp3, Tada3, Spire1, Dtx1,
Lrrc4b, Tspan4, Tpst2, Adamtsl5, Zbtb8a, Ccm2l, Unc5a, Fhip2b, Kif1b, Borcs8, Atp2a1, Lsm2, Tmem219, Nucb2, Jagn1, Idua, Emc1, Frmd4a, Brd10, Arhgap17, Ryr2, Or7e173, Sugp2, Selenom, Comp,
Tnfrsf13b, Prm3, Srrm3, Onecut3, Tnfrsf17, Rnase6, Prag1, Npw, Plb1, Pld6, Flnc, Castor1, Mgll, Or52e8b, Zar1l, Lag3, Nsd2, Acd, Ubox5, Wrap53, Mylpf, Hoxd8, Slc25a51, Pnpla2, Or10a5,
Uqcrc2, Sgsm2, Zrsr2-ps1, Cyp4a10, Pnp2, Kif13a, Scn1b, Prox1, Scimp, Scn3b, Pparg, Fzd10, Prkar1b, Itga8, Stab2, Ushbp1, Lhfp, N4bp2l2, Tmem91, Greb1, Adgre5, Upf1, Ankle1, Dennd5b, Gpr143,
Myo15a, Rab11fip4, Rbm24, Txnrd2, Bcam, Actg2, Defb30, Tnfrsf8, Reln, Grm7, Kctd17, Snx10, Cyth3, Trim54, Klhl14, Nipa2, Erc1, Kpna6, Itih3, Bhlhe22, Scara5, Pdzd4, Ecscr, Fastkd5, Afap1,
Prkcsh, Tnnt3, Tspan11, Tal1, Daglb, Serpinf2, Klhl30, Plpp7, Ldhc, Vps13d, Pdlim2, BC017158, Vegfc, Dvl2, Cfd, Pcsk4, Hnrnpc, Sned1, Nol7, Letm1, Gpr33, Tmc7, Nova2, Tcea2, Ebf1,
Sez6, Cacnb2, Zfp317, Slc46a1, Tbx18, Hps4, Dact3, Ctns, Abcc1, Slc7a1, Slc17a7, Rgma, Naa60, Hadhb, Or10a2, Gprc5a, H2bc14, Col28a1, Apod, Art4, Trim63, Dock8, Dnmt1, Herc2, Kcnj11,
Zfp57, Hsh2d, Micall2, Ap1b1, Mier2, Olah, Myh11, Cpz, Ctxn1, Ablim3, Arl4a, Ncor1, Ccl21b, Ldaf1, Cplx1, Atp5if1, 9130008F23Rik, Artn, Szrd1, Megf6, Cfap74, Cacna2d4, Foxa2, Vmac, Hrc,
Idh3b, Ramp1, Rcan3, Hpcal1, Vpreb1a, Ccdc3, Kif26a, Ajm1, H2-Eb2, Dsg1a, Umod, Tnrc18, Nmt2, Cln3, Bicdl2, Iapp, Otog, Pdzd2, Eqtn, Ncbp3, Dctn6, Chid1, Ldlr, Acer2, Ipo7,
Fzd9, Thumpd1, Ccl21d, Kcnn3, Tceanc, Rrm1, Mical2, Pdcd6, Zmym2, Sec14l5, Mri1, Otud3, Slc25a4, Cep85, Utp6, Bmp2, Sema6a, Or52e8, Sirt3, Ccl21a, Abca4, Mtmr3, Haghl, Klhl4, Asb2,
Cela3a, Tmem200b, Ppil2, Arhgef25, Thoc5, Samd11, Clec4g, Prr29, Tinf2, Trpv2, Kcnq1, Msgn1, Lgr6, Tmem80, Serpinb6c, Adcy4, Rnf138, Tie1, Pear1, Pnp, Crnkl1, Sorbs3, Eva1c, Adam33, Zc3h7a,
Focad, Use1, Cdh18, Fbln1, Tnfaip8l3, Nherf2, Tmem255b, Dmpk, Fgr, Nppa, Grip2, Luc7l, Sncg, Eif2ak1, Jph2, Serpinb6b, Slc30a3, Asgr1, Or10h1, Bdnf, Nipal3, Brd4, Kbtbd11, Mtcl1, Mapk12,
Enkd1, Lyve1, Pax6, Grid1, Pkhd1l1, Kank2, Rnf151, Dsg1c, Eef1a2, Calml3, Tmem129, Chd5, Eral1, Rnf138rt1, Cimap1b, Or10h5, Phyhip, Tamalin, Nfatc2ip, Rtn4rl2, Slc35e2, Mill1, Vpreb1b, Prtn3, Atraid,
Kdm1b, Lrrc15, Lpar5, Actl9, Tpm2, Masp2, Ntrk3, Crtac1, Plcb4, Dnajc5g, Banf2, Aldh4a1, Stk32b, Nsun2, Rassf2, Crlf1, Spata13, Elfn1, Topors, Xlr5b, Misp, Tcf3, Tmprss9, Dnmt3b, Hoxa3,
Ldb3, Plk5, B4galnt4, Gzmm, Otoa, Itga7, Pdss1, Chek2, Gpsm3, Sntg2, Trip10, Tgfbr3l, Abr, Smarca4, Prdm6, Rgs12, Septin5, Cldn5, Zcchc4, Decr2, Cgref1, Ccl21c, Ggct, Dtx3, Anks3,
Ccdc154, Usp18, Cfap298, Mprip, Arhgef10l, Smpd1, Smtn, Dclre1c, Mtmr14, Ddx39a, F10, Cep89, Tmem40, Reep1, Cyp4a30b, Slc25a22, Palm, Tmem236, Taok1, Cyp4a31, Tbc1d14, Card10, Mcrip1, Cdh5, Notch3,
Prss51, Pcdh1, AI467606, Med15, Hoxd9, Smim22, Smtnl2, Scg3, Serpinb6e, Mill2, Cd34, Dand5, Dsg1b, Gpd1l, Ksr1, Des, Osbpl1a, Pex14, Jsrp1, Cep192, Ankrd28, Cep131, Foxd1, Bmx, Prr36,
Rab3d, Lmo2, Zfp266, Xlr5a, Efcc1, Plvap, Fscn1, Jag2, Grin3b, Sarm1, Cnn1, Igf2, Or7e177, Pde2a, Ttll3, Kif17, Pik3c2g, Sinhcaf, 4932415D10Rik, Tjp3, Exosc10, Itln1, Grpr, Slc25a33, Eddm3b,
Srl, Kank3, Apba3, Gpx3, Adtrp, Hrh1, Csdc2, Lrrc2, Apobec1, Slc2a5, Slc23a2, Mmrn1, Shank3, Hivep1, Mical3, Xlr5c, Cyp4a32, Lta
